Organism: Mus musculus
Source: Gene Ontology annotations
Aspect: biological process
Evidence codes: ISO sequence orthology; ISS sequence or structural similarity

Genes annotated directly (1):
- Ubqln1 (ubiquilin 1): involved in, ISS; ISO

GO term: negative regulation of store-operated calcium channel activity
Any process that stops, prevents or reduces the frequency, rate or extent of store-operated calcium channel activity.
Identifier: GO:1901340
Synonyms: down regulation of store-operated calcium channel activity; down-regulation of store-operated calcium channel activity; downregulation of store-operated calcium channel activity
Parent terms: is a negative regulation of calcium ion transmembrane transporter activity; is a regulation of store-operated calcium channel activity
